Organism: Homo sapiens
Source: Harmonizome dataset CCLE Cell Line Gene Mutation Profiles
Set type: cell line
Association: gene-cell line associations by mutation of gene in cell line
Measurement: gene mutation by hybrid capture sequencing

Genes (84):
TNN, ATP13A5, AKAP12, ITPR2, KLK7, PRKD3, MAP3K4, BCR, CTSS, HIF1A, MSH3, PGR, GATA1, FN1, TNIK, PIK3C2G, EPHB6, FGFR3, NLRP3, PAK4, NCOA3, MAP3K1, HERC2, TP53, KAT6B,
PRKDC, RAPGEF2, KMT2C, ADGRG4, PAX3, CLTCL1, GCNT2, FMN2, EIF4E, ETV1, FLI1, ARAF, LRP6, EIF4G1, STK31, ADAM17, RECQL4, EPHA6, TRPS1, MECOM, KDM6A, SPTAN1, MAP3K14, ILK, NCAM1,
TCF21, NR1H2, ERCC6, NFATC1, PIK3CA, TAF1L, MAML3, ROBO2, NEK3, MCF2, TRIM33, RPS6KB1, PLCB2, CEP43, CXCL12, ITGB1, MAPKAPK3, DAB1, VEGFC, BMP4, GRIA3, TEC, GCK, ADAM28, CSK,
TMEM123, MUC1, MAP2K6, NTRK3, NSD1, NPR1, LIMK2, SP1, PAX5

Gene list: CAL29
cell line derived from urinary_tract (Cancer Cell Line Encyclopedia)
